Allobosea sp. PAMC 26642: curated Gene Ontology annotations
Source: UniProt-GOA
Evidence codes: EXP inferred from experiment

epoxide hydrolase activity (molecular function, GO:0004301)
- AXW83_17570 (Epoxide hydrolase): enables, EXP PMID:38423431
